# WRN

Organism: Homo sapiens
Source: miEAA, TransmiR Transcription factors precursor

microRNAs (2):
hsa-mir-4485 hsa-mir-12136
